positive regulation of apoptotic cell clearance (GO:2000427)
Homo sapiens, miEAA, GO Annotations indirect mature

microRNAs (120):
- hsa-let-7g-3p
- hsa-miR-1-3p
- hsa-miR-122-5p
- hsa-miR-1227-3p
- hsa-miR-124-3p
- hsa-miR-1247-3p
- hsa-miR-127-5p
- hsa-miR-1273h-5p
- hsa-miR-1297
- hsa-miR-1304-3p
- hsa-miR-1306-5p
- hsa-miR-1307-3p
- hsa-miR-142-3p
- hsa-miR-149-3p
- hsa-miR-155-5p
- hsa-miR-1827
- hsa-miR-206
- hsa-miR-216a-5p
- hsa-miR-216b-5p
- hsa-miR-219b-3p
- hsa-miR-24-3p
- hsa-miR-25-5p
- hsa-miR-26a-5p
- hsa-miR-26b-5p
- hsa-miR-302f
- hsa-miR-30b-3p
- hsa-miR-30c-1-3p
- hsa-miR-30c-2-3p
- hsa-miR-3135b
- hsa-miR-3192-5p
- hsa-miR-3199
- hsa-miR-320e
- hsa-miR-335-5p
- hsa-miR-365a-5p
- hsa-miR-365b-5p
- hsa-miR-3689a-3p
- hsa-miR-3689b-3p
- hsa-miR-3689c
- hsa-miR-3689d
- hsa-miR-377-5p
- hsa-miR-3928-5p
- hsa-miR-3929
- hsa-miR-4252
- hsa-miR-4284
- hsa-miR-4432
- hsa-miR-4438
- hsa-miR-4465
- hsa-miR-4478
- hsa-miR-4486
- hsa-miR-4522
- hsa-miR-4537
- hsa-miR-455-3p
- hsa-miR-4635
- hsa-miR-4638-5p
- hsa-miR-4649-3p
- hsa-miR-4649-5p
- hsa-miR-4722-5p
- hsa-miR-4728-5p
- hsa-miR-4768-3p
- hsa-miR-4772-3p
- hsa-miR-4793-3p
- hsa-miR-485-5p
- hsa-miR-495-3p
- hsa-miR-5001-3p
- hsa-miR-504-3p
- hsa-miR-513c-5p
- hsa-miR-514b-5p
- hsa-miR-5186
- hsa-miR-518a-5p
- hsa-miR-550b-2-5p
- hsa-miR-552-3p
- hsa-miR-562
- hsa-miR-5690
- hsa-miR-5697
- hsa-miR-5698
- hsa-miR-589-3p
- hsa-miR-6086
- hsa-miR-6134
- hsa-miR-6499-3p
- hsa-miR-6504-3p
- hsa-miR-6512-3p
- hsa-miR-6516-5p
- hsa-miR-658
- hsa-miR-661
- hsa-miR-665
- hsa-miR-6720-5p
- hsa-miR-6722-5p
- hsa-miR-6729-5p
- hsa-miR-6741-3p
- hsa-miR-6779-5p
- hsa-miR-6780a-5p
- hsa-miR-6785-5p
- hsa-miR-6787-3p
- hsa-miR-6788-5p
- hsa-miR-6799-5p
- hsa-miR-6806-3p
- hsa-miR-6808-5p
- hsa-miR-6819-3p
- hsa-miR-6849-3p
- hsa-miR-6851-5p
- hsa-miR-6877-3p
- hsa-miR-6880-5p
- hsa-miR-6883-5p
- hsa-miR-6884-5p
- hsa-miR-6889-3p
- hsa-miR-6890-3p
- hsa-miR-6893-5p
- hsa-miR-7106-5p
- hsa-miR-7151-3p
- hsa-miR-7160-5p
- hsa-miR-766-3p
- hsa-miR-7703
- hsa-miR-7843-3p
- hsa-miR-7847-3p
- hsa-miR-8052
- hsa-miR-887-5p
- hsa-miR-890
- hsa-miR-939-3p
- hsa-miR-940
- hsa-miR-98-5p
